Organism: Gallus gallus
Source: Gene Ontology annotations
Aspect: biological process
Evidence codes: IBA biological aspect of ancestor; IEA electronic annotation

Genes annotated directly (7):
- PTGES3 (prostaglandin E synthase 3): involved in, IBA; IEA
- DNLZ (DNL-type zinc finger): involved in, IBA; IEA
- A0A8V0YE07: involved in, IEA; IBA
- PTGES3L (prostaglandin E synthase 3 (cytosolic)-like): involved in, IBA
- A0A8V0YI43: involved in, IBA; IEA
- BBS12 (Bardet-Biedl syndrome 12): involved in, IEA; IBA
- MKKS (MKKS centrosomal shuttling protein): involved in, IBA

Genes annotated directly: involved in, IEA (7):
- CLU (clusterin)
- HOPX (HOP homeobox)
- HSP90AB1 (heat shock protein 90 alpha family class B member 1)
- HSPA4 (heat shock protein family A (Hsp70) member 4)
- LONP1 (lon peptidase 1, mitochondrial)
- PFDN6 (prefoldin subunit 6)
- PSMG2

GO term: chaperone-mediated protein complex assembly
The aggregation, arrangement and bonding together of a set of components to form a protein complex, mediated by chaperone molecules that do not form part of the finished complex.
Identifier: GO:0051131
Synonyms: cellular chaperone-mediated protein complex assembly; protein complex assembly, multichaperone pathway
Parent terms: is a protein-containing complex assembly
